Factor: SUMO2 (small ubiquitin like modifier 2) (part 4 of 7)
Species: Homo sapiens
Database: GTRD 20.06
Method: at least one ChIP-seq meta-cluster of the factor in the promoter, -1000 to +100 bp from the transcription start site

Bound genes, continued:
LINC01587, RRP8, HDAC3, SLC4A4, ENSG00000267751, RAMACL, EBF1, DCP1B, MFSD8, LOC124900430, UBA3, ENSG00000259413, ZNF830, SLC14A1, ELL, LOC105370103, ENSG00000272822, GYS1, ENSG00000240006, PPAT, AAK1, C19orf48P, MYH16, FAM107A, VCF2,
RNU6-987P, NDUFAF8, ENSG00000226355, GLA, RAB6B, SIN3B, BCR, DOCK10, VPS4B, ABHD8, LINC02569, CAD, FRY, NFATC2IP, ENSG00000266885, MYLIP, PTPRN2, CYB561D1, ENSG00000279294, MIR5091, ENSG00000258633, OTUD5, RIPK2, TRIM47, LINC02024,
ENSG00000230910, MSRA, ENSG00000258941, AOC1, AP005329.3, GTF2F2, AL390294.1, AKAP6, CPNE5, ENSG00000259459, SYP, E2F6, GPATCH8, RPL34, OVGP1, ENSG00000232915, ADAMTSL5, ENSG00000230061, LRATD2, VRK1, IDH3B, DNAJC3-DT, OPA3, TC2N, CERS5,
TUBGCP2, GIT1, AL133396.2, RPL7A, PPP2R5C, ARLNC1, PTPN9, CYP4B1, PSMC2, RNU6-323P, TNFAIP3, LOC403312, RN7SL472P, FZD4-DT, LETM1, COL4A6, MPV17L2, POLR3E, APELA, LSM8, ENSG00000255376, RPS11, ENSG00000228288, AL157931.2, CHODL,
MSANTD2-AS1, RUSC1, CTTNBP2, ENSG00000270982, CPSF3, DHFR2, RASSF6, MTNR1A, GRAMD4P8, ZSCAN20, HEY2-AS1, ZNF236-DT, NR5A1, IRS1, C4orf36, AC034102.6, RAB4A, AL359706.1, NMUR1, OSGEP, ENSG00000227755, DSC3, AC022364.1, SLC35G1, EHBP1L1,
HNRNPU, ECE2, NRSN2-AS1, CRTC2, AC127496.3, COLCA1, PHF19, CD83P1, NEUROD4, LOC124901355, TMEM14B-DT, ENSG00000224063, ENSG00000237585, CSNK1A1P1, SUN2, RNF7, YWHAZ, NADK, ICAM3, NUP58, ZFP3, AL034428.1, KANK2, IFT46, PUS1,
RRBP1, COX4I1, GDNF, GPR153, TSPAN10, AC079801.1, ZNF561-AS1, SHISA2, THOC5, RNA5SP283, AKAP2, ENSG00000234629, ENSG00000235113, LOC124900291, ZC3H15, RPL37, AL160313.1, ENSG00000232855, ADAM29, STX18, LOC101928894, CHORDC1, RAB5IF, NFKBIA, ENSG00000256646,
ENSG00000233836, MTUS1, ZNF200, MRPL19, MED8, DHX29, CWF19L2, MGC16275, UBE2F, RNASE4, PLEK2, TPD52L2, RNF43, MIR3173, IFI30, PCDHGB6, C10orf143, PANK3, AC016722.3, NCR1, USP38, DSN1, AC111198.1, NKX6-1, GSTCD,
ENSG00000267905, SIMC1, DMXL1, MTRF1, C2orf68, MID1, ENSG00000271200, CTDNEP1, ENTPD2, CFAP54, WDR33, KLHL36, HSF2, MINDY2-DT, LOC100129607, CCT6P1, APBB3, ENSG00000253217, FBXO36, TNFRSF25, RD3L, ENSG00000259637, LSM12, NAA25, LNCMB1,
ALB, SEZ6L, DQX1, CBFB, GHR, ENSG00000244167, ENSG00000225205, RSRC2, CENATAC, MPHOSPH9, FABP5P3, ENSG00000263585, PRICKLE3, TICRR, RIPK1, TNNC2, ST6GALNAC1, PAOX, HNRNPUL2, ENSG00000233858, P2RY1, A1BG-AS1, NDUFA6-DT, MRGPRG-AS1, CTCFL,
SEPHS1, ENSG00000256500, LINC02532, IP6K2, DNAJA2-DT, ACP3, ENSG00000151067, PROX2, SIRPA, AC112484.1, FGL1, THOC6, ENSG00000214908, CYB5D1, ENSG00000158747, ING3, ENSG00000248444, DNAJC8, OSTC, SLFN5, CDC26, RPL3L, LSM14B, LOC124903398, FARP2,
PRPF38B, MOV10L1, RAB2B, USP29, ATP8B4, GPRIN3, GATAD2B, TMEM131, POLA1, ISL2, PPME1, SDCBPP3, AC105094.2, ARPIN, DEPP1, AL117335.1, ENSG00000225138, ENSG00000251131, SACK1F, H2BC17, GLRA1, ORC5, DNAH8, ENSG00000279926, LAMC1,
AC010271.2, GOLGA1, LOC105371062, AC114730.1, SNHG8, PSMG3, PSME2, VAX2, NABP2, TP53RK, TAF5, ZFAND4, RUBCNL, C10orf88, LERFS, CISH, TAFA2, TRAV5, RN7SKP202, PIF1, H3C10, AC021683.1, CCR7, KRTDAP, ENSG00000226419,
AGT, USP28, GRB7, RGS17, KIF26A, LARP1B, KLHL2, XXYLT1, GATC, RPL34P18, ELOA, ENSG00000233695, SNX31, RABGAP1L, PIKFYVE, RBMX, AL132712.1, TUBG1, TNRC6C, BZW1, CELA2A, CHD1, RNVU1-14, TONSL, LSM2,
LINC00967, HMGA1, SCARB2, MPZ, TRBV13, CHAC1, IQGAP3, CWC22, ENSG00000277981, PI4KAP1, ZSCAN12, PRKAG2-AS2, ENSG00000243479, SLC38A2, FBXO6, GALNT4, LINC01162, TRIM35, DOLPP1, FHIT, DDX46, RNU7-27P, ANK1, ABHD17C, ZKSCAN4,
TPM4, AP004609.3, HMGN3, MRPS34, CORO6, ADSL, MIR378D2HG, C1orf116, LMO1, ZNF460-AS1, ENSG00000254699, MPP2, RBCK1, LINC00847, MTOR, KPNB1-DT, RND1, PRKD1, ENSG00000271064, RAB37, ENSG00000251298, MRPL41, DNM1P46, TMCO1, ANAPC16,
LINC02727, EML2, NEBL, FAM86B1, CLEC2A, NOP16, TUT4, SEC23A-AS1, C7orf25, PLAU, RUNX1T1, FNDC3B, SYNRG, BMPR1B, HMMR, RHCE, ENSG00000223734, ZNF536, PPP4R1, AKAP7, PSMG4, MTCH2, ENSG00000228506, LINC02154, FAM47E,
ALKBH6, HGSNAT, SAXO5, KIAA1958, NIPSNAP2, APP, BARHL1, CEP290, MTCL1, OLFM2, ZBED4, ZBTB37, ENSG00000248861, FALEC, CHCHD2, AP003068.3, TAF11, D2HGDH, MTX3, FBLIM1, GRK3, DNAJB6, MIR3684, SMIM35, LOC124904048,
SAMD12, SLC9A8, DOCK9, ENSG00000272523, GCHFR, SLC25A12, OPLAH, PLK4, PVRIG, MRPS18B, YLPM1, ENSG00000247699, BRD8, MICAL3, RUNDC3B, KIF13A, ENSG00000270954, ILDR1, ORAI1, CYGB, ZNF629, TYMS, MCOLN1, RANBP3, ENSG00000236555,
FUT4, ERVE-5, PAICS, NEK1, ANAPC15, UBE4A, ZNF865, NDST1, ENSG00000203546, CES4A, PPID, DDN-AS1, ASPHD1, RANGAP1, RNU6-560P, ENSG00000242737, HDDC2, ENSG00000230555, AP000944.1, RAB3GAP1, ZNF850, SCNN1B, HOXD1, MYO18A, ENSG00000271343,
KCNA7, ENSG00000237453, SNORA74B, ZNF324B, RPL19P14, ENSG00000267173, SIGLEC6, Z94721.1, SKA2, PERM1, JUP, ZNF581, MIR4999, MTUS1-DT, DMXL2, PPP2CB, ENSG00000226853, CHLSN, PLCB2, TRPC3, USP15, SPCS3-AS1, NDUFB5, C1GALT1C1L, GPD2,
COPA, POLR1A, PLXNA3, CEBPD, SKIC3, HSPE1-MOB4, EIF3E, ENSG00000253477, FER1L4, LNCTAM34A, ENSG00000256843, ADAR, ADGRA3, TICAM2, PRSS23, ENSG00000281472, KDM3A, GNAI2, CLDN12, ANKRD22, LRMDA, AL451007.2, ENSG00000249330, RPL17, AC005082.1,
LRRC2, FRA10AC1, LRRC31, DSEL, ENSG00000267228, KLF14, RRP1B, HDAC1, LIPT1, ENSG00000276528, ACAA2, NES, AC108134.2, IRF2BPL, RASGRP2, ANXA6, VPS13B-DT, SERPINB5, MANF, PPP1R10, ENSG00000263934, ENSG00000233720, PIGB, CERS6, CLUL1,
LAD1, FKBP10, ENSG00000274269, SLC67A1, RNY3P11, CISD1, ZNF395, MSI1, VWA8-AS1, NUP50-DT, ZNF320, TMED9, OR7E47P, PRDM16, CLOCK, FBXL19-AS1, POMP, GGCT, INSYN2B, ENSG00000237936, GRIK2, PVT1, PDE3A, FN3KRP, POLD3,
ZNF300P1, UHRF2, ZBED5, JARID2-AS1, GLTP, PNCK, CHMP5, RPL18P10, NRTN, AC097532.2, C11orf98, AIFM1, TMEM223, GMPR2, KISS1, ENSG00000273129, ARHGAP18, ENSG00000264187, ENSG00000232912, NAV2, RIC3, ENSG00000224579, AC127496.4, KCTD21, KRTAP9-6,
RNA5SP155, SUCLG1, ENSG00000253552, ENSG00000276538, ENSG00000279988, USP9X, FBXL9P, GATD1-DT, AC021713.1, VPS8, BFAR, C14orf39, ASTE1, HTATSF1, BEND7, SYNJ1, KIAA0513, ENSG00000158482, C5orf47, OGDHL, DPAGT1, CLTB, IDNK, CACUL1, CCL4L2,
AC015813.1, ZNF490, PURA, EPCIP-AS1, PRDM6-AS1, KIAA1586, XKR6, DNM1, ENSG00000282988, SPEF2, ENSG00000198211, DPH3, ENSG00000253535, UHMK1, AC096536.2, CLMN, ENSG00000225806, IL1RAP, RTL8C, RCN2, FLII, ENSG00000279401, KRT73-AS1, UBE2D1, ATAD3A,
THADA, HOXA6, RNU7-38P, ETNK1, RBM5, ENSG00000252211, ENSG00000272086, THAP10, THOC7, ENSG00000196605, LOC101927572, PORCN, ENSG00000276030, NHSL1, SLC39A8, P3H2-AS1, MBNL1-AS1, SVOP, ZKSCAN5, CZIB-DT, LINC02458, ENSG00000270673, AC005828.3, AL353651.1, AC144831.1,
IGHVIII-47-1, AC073283.2, SDE2, LOC730098, DHX38, TMIE, AL139099.4, PIWIL2, MAHAC, AP000255.1, IVL, ZDHHC11B, RPL7P24, CLASP1, ABCA17P, HIVEP2, GMPPA, NDFIP1, KDSR-DT, RNU4-60P, ENSG00000250815, DYRK3, ASS1, SWI5, HNRNPLL,
AC116025.2, RN7SL160P, PCDHGA6, NSUN5, AC243960.3, TMEM210, AC005523.1, MRTO4, AC008764.5, CPNE2, TRIM65, ENSG00000274167, MRPS11, ZNF646, SUN1, RNF24, ENSG00000276958, LMTK3, CUL7, KLF13, ID4, PRXL2A, ENSG00000273249, SNX1, AC017048.3,
ZFYVE28, ZNF526, NUP37, DCTD, AVPR1B-DT, ENSG00000226803, PRSS3, SOS1, DRC4, LOC121627959, ENSG00000281721, SLC46A3, FLOT1, HM13-AS1, AF015720.1, ZDHHC5, MT-CO1, C3orf80, ENSG00000263884, SLFN11, AP000936.1, SARAF, ENSG00000248121, MIR5188, SRRT,
NME4, RN7SKP11, ACVRL1, SUB1, ENSG00000272679, REP15, MUC12-AS1, LINC01586, CUX1, AL160408.5, CCNP, PYURF, Telomerase-vert, CKB, H3C6, CCDC194, DENND4C, ZZEF1, AP003174.1, C8orf74, DENND2B, AC009806.1, ERF, LINC00940, TPD52,
NUDT16-DT, ZC3H4, ENSG00000269693, GRB10, ENSG00000204872, ZBTB1, C1orf185, FDXR, ZNF618, ABCA7, H2BC6, ENSG00000224311, ANHX, TGFBI, GALT, CILP, ABCD4, RAB30, AC118553.1, ABCC3, MIR525, CD46P1, GOLM2, ENSG00000237956, ARFGEF3,
TJAP1, COPB1, SLC61A1, AP001432.1, TRA2B, SNHG10, RAC3, ENSG00000279152, RCAN1, DDX19A-DT, COPG1, CD276, ENSG00000225642, CCDC170, TRADD, TRMT61B, ZC3H18, C3orf38, ENSG00000249352, ENSG00000262304, DESI1, LOC105374042, ENSG00000182621, ENSG00000225259, ENSG00000273179,
CEP112, LINC01411, RWDD1, EPHB2, EPHX2, CDK18, FAM114A1, LINC00112, CACTIN, ARHGEF19, RAB4B, PAX5, TJP3, ENSG00000280232, NQO2-AS1, LTF, ENSG00000271275, ATP2A1-AS1, AL445309.1, ZNF623, EXOG, ENSG00000269026, WASHC2FP, ENSG00000271119, DKC1,
RABEP1, MXI1, ENSG00000237746, RGS22, ENSG00000228903, LUC7L, DPY19L1, CDK5RAP1, CKMT2-AS1, C19orf47, ENSG00000269961, ZNF322, LINC00910, AC008608.2, ENSG00000274322, TMEM161B, AC004771.4, ADCY3, MIR1207, KRT8P22, HSPA2, RNU6-339P, CYP2C8, TRIM9, CTB-30L5.1,
SIRT2, YWHAG, PSD2-AS1, AC079384.1, CCT2, SNORD115-3, C2CD4A, AL732314.6, FBXO11, DGAT2-DT, RNPEP, AC068985.1, ENSG00000253618, SPATA24, ACAD10, AKR1B1, HTATIP2, ENSG00000218902, LINC01607, RAB11FIP2, FBXO24, ENSG00000238132, NFASC, SUMO2, RNA5SP456,
PPP1R13B-DT, TMC4, TFE3, COTL1, ZNF436-AS1, LINC02803, IGF2R, GLTC1, ENSG00000203706, CCDC22, LOC100288637, AC133919.1, SFRP5, ENSG00000227118, USP6NL, HPS5, RNU6-1309P, ZNF107, TMSB15B, LOC124902629, AL451085.1, NCAPH, XPNPEP3, RNU6-673P, LINC01350,
PGAP1, KAZALD1, LOC101927702, EFNA5, RAB40B, ENSG00000260493, IGLV9-49, NDUFA9, ENSG00000283525, CD27-AS1, CRYZL1, TMEM101, AL035416.1, POLH, MYOM3, RPL19P6, ENSG00000239552, NEU1, ENSG00000266202, PRPF18, EIF2AK2, INPP1, ADAMTS14, DSE, PIK3C2B,
ATE1, MEMO1, ENSG00000275294, HEATR5B, CASC3, ENSG00000230434, JMJD6, ENSG00000243024, ENSG00000226970, LMNB2, ATXN2, TAGLN2, ZNF737, AC005786.2, PIK3CD, NIPSNAP3A, MUL1, C6orf62, NR2C2AP, SPPL3, F11-AS1, CDC40, RDH10, DUSP5, STK32B,
ZZZ3, FAM163B, C1orf105, SNX33, ATG4C, LINC03009, NCOA7, IQCJ, NPAS3, PCSK6, KCTD17, PITPNM2, FBXO34, SERPINI1, PRR12, ENSG00000280916, ENSG00000223768, ORC6, TM2D2, ITGAE, CLCN3, VAMP7, ZNF155, TUBA1B, C19orf25,
GCSAML, RTN4RL1, KANSL1-AS1, RBX1, ELOVL7, SLC35B1, ENSG00000259609, NUDT14, ENSG00000266441, LINGO1, AC040914.1, PALS1, ENSG00000272692, NEDD4, CCDC188, MAPK4, MRPS10, DNAAF3-AS1, ENSG00000279378, CABP4, AMOTL2, ZMAT2, SLC25A28, ZNF561, ENSG00000251513,
AC137932.3, ZNF568, MIR6891, AC004803.1, CDK8, MIR4455, DYNLL2-DT, LINC01134, CLNK, RNU1-22P, DLL4, IRX2, E2F8, NUDT12, ENSG00000167807, RUVBL1-AS1, TSTD2, PRICKLE2-AS3, SZT2, AL583839.1, XPO5, IQUB, PPIG, METTL17, NOLC1,
MIR4251, CDKN1C, SAC3D1, IRS2, MED7, DLST, ADAM32, PMVK, PDCL2P2, HIGD1A, KLHL12, GALNTL5, ENSG00000256248, PRRC2B, RPL28, TEN1-CDK3, GLRX5, COPS9, RIBC2, CHIT1, LYPLA2, NLRP12, ZBTB49, FAM187A, AL138760.1,
GPBP1L1, COX15, ITGA6, AL008721.2, LOC124900339, CFAP206, GP9, LRP10, EID2, PLA2G12A, ISG15, ENSG00000064489, ENSG00000270607, RNA5SP304, ENSG00000255669, PTPRA, GARRE1, LHPP, H4C9, ZEB1-AS1, CSNK1G2, L3HYPDH, AL359710.1, ACOT8, DYNLRB2,
ENSG00000254594, CALML4, PRKCSH, FASTKD3, ENSG00000235101, BCL2, LOC100420057, CIAO1, NTM, LOC105369167, COPS8-DT, PLEKHJ1, TRIM56, CYKILR, ENSG00000227817, BPGM, MARCHF3, USP22, STX12, CHD5, AC091965.1, POLR1B, IDS, ZNF317, CCND3,
WDR82, ST3GAL6, PVALB, CDPF1, ALKBH2, INSYN2A, TAC1, RPLP2P4, ZNF785, EREG, BCKDHB, WBP4, WIPI2, NFIL3, ASF1B, LINC00391, ACSM4, RBBP9, MCIDAS, ENSG00000267952, RN7SL51P, RSBN1, NF2, PSMD7-DT, AP003068.1,
SUSD6, AC004160.1, AL162258.2, MYH10, Z99774.1, GALNT18-AS1, ANKRD29, ENSG00000244009, ENSG00000231187, RNF220, AKIRIN2, RAB3A, CD47, ZNF331, IL4I1, PRDX4, TRIM32, C1orf122, AC008440.3, AC105206.1, TSC22D1, PDAP1, DMAC2L, SIX2, ENSG00000279369,
ENSG00000148362, LOC124900275, AC034229.3, TSPO, PPP1R3B, AC125603.3, TEAD2, LIPH, DHRS13, CYB5R2, PAGE5, ENSG00000233509, RHBDL1, HEXA-AS1, GALK1, HYCC1, ADGRL1-AS1, NFYB, ENSG00000254481, MOCS1, LARGE1, MTHFR, FCHO2, CEBPZ, C2orf92,
ENSG00000230182, LINC00114, ENSG00000224157, ERLEC1, ESPN, PGBD4, ERCC6L, ENSG00000266824, RTRAF, HACL2, ENSG00000230585, IFRD1, FGFR2, ENSG00000279370, DYNLT3, KIF23, NOD1, IZUMO4, RPL7, NOL9, TRBV21-1, ENSG00000270405, RNU6-362P, ADGRE5, ENSG00000237436,
AC106858.1, HSBP1L1, SLC35E3, EEA1, WDR97, PUM1, FBXO46, ASMER1, NUTM2B-AS1, SPCS3, TRIOBP, RFFL, TUBB6, DAGLB, USP36, RYR3-DT, FER, MT-ND4, ATXN7L1, AL645608.1, HPGD, ADAT2, ENSG00000232624, ENSG00000280229, CKAP5,
POLRMT, ICMT, AGPAT3, IMMT, ENSG00000279794, MST1, STOM, TUBB8, SEMA4B, ACAP2, DAPK3, KLHDC8B, LZIC, ENSG00000237643, ZDHHC24, RNASEH1-DT, ENSG00000255369, CFAP410, ZNF252P, AC005342.2, CITED1, AIF1L, DDX23, SMOX, DCAF8,
ENSG00000267002, ZNF28, IGF1, ENSG00000267179, SDHAF1, BRI3BP, POPDC3, MCM10, DPP10, AC087388.1, ENSG00000249028, AGPAT1, LMO4, PSMA4, PRR18, ENSG00000279748, ENSG00000279660, PRKD3, SRSF3, INTS5, DAP-DT, TOE1, ENSG00000261514, CDK11B, RPL37A,
MTG1, CCDC144CP, TCIRG1, TRPT1, TMEM41A, ZNF718, LINC03102, ENSG00000223457, EEF1D, ATG4D, MCM7, ENSG00000269921, GFM2, USP43, ENSG00000237351, ABCC13, MIOS, LUZP2, SAGE1, ERP27, RNU6ATAC, MAP3K6, PTAR1, AC007881.3, ENSG00000225905,
ATL2, ANP32E, EP300-AS1, CHRM1-AS1, MAPKAPK5, ANKZF1, CNP, DTNBP1, IQSEC1, EIF2B5, AK5, ENSG00000260714, CDYL, TRAF2, COL6A2, AC015871.4, SPNS1, NAPA, ZRANB2-DT, AL031848.1, GDA, ENSG00000264668, AC078929.1, LOC102724023, DUS3L,
ENSG00000251396, DENND5A, UBE2D2, RNU4-86P, AL162311.3, PREPL, RTTN, AC011445.1, TPRG1, AC068790.6, LOC124903956, HP1BP3, ENSG00000272617, GATM, SEC61G-DT, LINC02418, AL135818.2, RBM33-DT, CERT1, PKN2, DCXR, ZNF174, LINC02734, DNAJC12, MUC1,
UBASH3A, STAT6, EXOSC2, RNF212B, TIMCC, WASHC2A, AL133551.1, TCEA1, TFRC, ENSG00000206120, VPS37B, PAX6, USP8P1, YY1AP1, DCLRE1A, EMC10, RCAN2-DT, CDK5RAP3, ITGA11, ENSG00000267532, H2AC4, ENSG00000241975, ENSG00000235549, AARD, USP2,
LCMT2, RABL2B, PCDHA12, TACC2, LINC01431, CNOT11, GALNS, RSPRY1, CHST8, SLC2A1-DT, MIR596, ENSG00000280603, ITGB3BP, ENSG00000230331, MRPS25, PTX3, ANKRD34A, AC023481.1, ATP5PB, ENSG00000224069, ATP1B2, DOC2A, CNNM1, ENSG00000274173, AL138995.1,
LILRB3, MUC12, PLXND1, ENSG00000260622, PKIA, DUBR, CRELD2, NUP62, LPAR5, ZNF106, ICMT-DT, RPS17, KLF6, KRT18P35, GTPBP3, KMT5A, ATP6AP2, MAPT, TDO2, ENSG00000282870, ZCCHC17, AC009495.3, PCSK6-AS1, ENSG00000259137, ENSG00000273272,
ENSG00000239911, RAB39A, SLC9A3-OT1, AL449423.1, FCGR2A, ORC4, FGGY, CYP2S1, ZNF487, UNC13A, EMC4, PPM1L, UBE2CP2, SYCE3, AC011445.2, HDAC4-AS1, ERLIN1, ENSG00000249650, SHH, HYI-AS1, ZNF135, MACC1, SLC28A2-AS1, OSTF1, ZNF649,
NBR2, TPR, LOC124900522, EIF1AD, ENTPD5, TMEM177, MIR6854, CDS1, SMG8, RPS5P5, SUPT16H, ENSG00000256748, DOCK7, AL121759.2, VNN3P, ARNT2-DT, PANX1, LOC127814295, AC104984.1, ACYP2, IL40, HLTF, RPL13P5, MINDY4, CHCHD4,
AC022154.1, LINC00881, AL139124.1, P3H2, MYH14, RPL23AP66, SLC50A1, AGO2, ENSG00000272980, SMC5, ACKR2, TSN, GNAL, ASPHD2, ENSG00000249673, MIF, PDE8A, ENSG00000260031, COPS7B, CORO1A, CDK5R1, DRD2, PRCP, ENSG00000225416, CNRIP1,
FPGS, TMED3, TECPR2, UBN1, HIBCH, LINC01915, WDR5B, MYL12B, MRO, PRADC1, ZNF182, FAM111B, MAP3K2, SNORA50C, IL17RD, SLC7A2, ZNF792, SPATS2L, HLA-DPB1, PSMF1, UQCC6, NME5, ENSG00000278934, AC068580.1, ENSG00000277509,
ANKRD36C, PRORSD1P, TMEM40, SMPDL3A, YAE1-DT, DCTN6, ENSG00000227073, ENSG00000225549, FO393415.3, TBC1D4, SSR2, DLG4, CEBPZOS, PPP2R5E, TRIM41, ENSG00000233516, ENSG00000254635, PROSER3, GNPDA1, SFSWAP, ATP5F1E, KREMEN1, DTL, BSDC1, OAF,
MIR4525, AC084398.2, MOB3A, GP2, RNU6-864P, ELP4, LTBP2, DDX42, GPR19, RBMS3-AS3, ATXN3, CPSF4, MTO1, RBBP7, AF213884.3, MIR34AHG, ENSG00000258230, CHST10, IRF4, NUP42, SESN2, GCDH, VPS50, ENSG00000233672, PPIL3,
MIR130AHG, ENSG00000269139, C11orf52, BCL10, CPLX3, PPA1, ETV4, CNOT6L, MKLN1, USP13, KCNJ2, NPLOC4, NFIC, HFM1, ENSG00000204003, SH2D1A, FXYD6, TUBA8, CD33, MIR5692B, MRFAP1, CNBD2, TMEM62, CASTOR1, AC147067.2,
AC026954.3, GLYATL1-AS1, GUCY1A1, PLEKHM3, KATNIP, AC068389.1, ACOT6, JMJD1C-AS1, SOCS5, AL589843.1, PXN-AS1, FAM86FP, WWC2, ATXN7L2, FRS2, PTDSS1, MRFAP1L2, KIAA0408, GPR141, NDUFS7, INTS8, SMYD5, TSPAN8, RPS6KA3, TAS1R1,
VLDLR, RTCA, ECE1, SLC25A5, AC051619.7, ENSG00000279689, ABCD3, AOX2P, PAQR4, YOD1, RN7SL41P, ARHGEF15, TARS3, AC002511.1, SVIL-AS1, FBXL6, DERA, ZNF843, PRKAG1, AC138393.3, AC107373.2, PPP3CC, CNN1, VPS25, DUSP23,
BAIAP2L1, TRMT61A, BSN, NDUFAF6, CCDC28A-AS1, PAK2, MMP26, KRTAP2-4, LOC102724768, LINC01126, CEP152, GPR63, PIGC, LINC00933, ENSG00000236408, SUCO, STX18-AS1, COL6A1, ENSG00000226239, SFTA2, AC005746.2, CLTCL1, SERPINH1, SLC35G2, AC109449.1,
B3GNT3, RNA5SP44, MTCO3P30, AC106028.2, FOXJ2, PMEL, ENSG00000277013, NDUFB7, TMPRSS11E, LINC01623, AC026358.1, NCKAP1, LIN54, GAMT, SLC38A10, NDUFAB1, SREK1IP1, SYS1, AGBL3, FMR1, RSBN1L, MAPKAP1, KRI1, ZNF599, SH3GLB1,
KLF7, HEY1, GPC5, CFAP184, RAB5B, AFF4-DT, ETS1, ENSG00000235888, NOP58, ACTR1AP1, HSD17B1, TMT1A, Z93241.1, POMGNT2, SUFU, ENSG00000272172, RABAC1, LINC01482, CTDSP1, RASAL1, TMEM121, MDH2, FNBP1L, LMO7-AS1, USP45,
DHFR, DCAF10, KRT77, PABPC4, ELOVL6, ENSG00000203709, TOP3A, TBC1D9B, TAF8, AP1S2, NAPSA, FRMD3, NCKAP1L, B2M, MAGOHB, RTN4, MPST, AC068418.1, ENSG00000269307, ENSG00000280068, LINC01012, MIR676, NALT1, ANKS1B, ENSG00000246560,
HSD17B11, KIAA0753, ADAM28, RLN1, ZGLP1, ANKRD49, LINC01435, RALGPS1, CATSPERE, SSRP1, LOC101929536, GANC, KCNN4, BLOC1S5, ARAP1, PCGF2, GAA, PSMD8, RETREG1-AS1, FANCE, LINC02774, ENSG00000069712, DPH7, MLF1, FEM1C,
TG, PDK2, ITLN2, ENSG00000215311, ZMYND10, GTF2IRD2B, SLC2A10, GDF9, SPRED2, CT55, AC017083.1, ST6GALNAC2, TLL2, ATL1, AC004528.2, GABARAPL1, ENSG00000270711, HS6ST3, ARPC1A, AC025162.2, PYCR2, DBNL, SREBF2, H2BC18, SHE,
GLO1, ING1, SYDE2, PHACTR2, AC087190.1, LOC124901197, IL13RA1, ANKS1A, SPO11, ZNF239, SLC45A4, DSCC1, AL049874.3, ENSG00000259474, DGCR6L, NEURL4, PAGE1, AKAP12, FKBP6, DOK4, UBE2Q1, AC067930.1, DHX33, SHOC2, RABEP2,
SPG11, OR8X1P, AC002456.1, RIMOC1, MYO6, KNL1, PEDS1, PLA2G2A, PTEN, GSTA4, TSPAN12, RABGGTA, JCHAIN, RCCD1, APBA2, SRGAP2C, AKAP13, SLC25A1, SSPN-AS1, EMC1-AS1, LINC02971, AC009087.1, ADNP-AS1, IK, RAB12,
CGB7, ENSG00000213148, PPP1R2, ENSG00000178457, ETV1, ENSG00000255136, ENSG00000263958, SLIT1, GPR157, HCFC1, KBTBD4, ENSG00000280417, REXO1, HIGD2A, MIR1258, ENOX2, ENSG00000255145, SHLD1, GPCPD1, RBBP8, PLCH1, LGALS1, FLRT3, LCDR, WARS1,
RPL32, LINC01551, AP000864.1, GUCY1B1, TMEM128, LOC100533852, HAS2-AS1, MXRA7, ZNF860, NKTR, FNTB, ENSG00000254670, EFHC2, AKAP10, WNT1, PRLR, TMEM216, GFPT2, GANAB, LOC105374088, NIT1, MRPS27, ENSG00000280607, VAMP3, PRKD2,
PICSAR, CES2, MT-RNR2, MELK, TRPC6P7, ZNF805, AL357033.3, LINC00898, PAFAH2, ENSG00000257327, NCCRP1, THAP4, PDIA4, RBIS, TTC39C-AS1, MICOS13, HENMT1, TNNT2, ZSCAN26, TFPT, DENR, THOC2, ATF2, ADGRG6, SNX15,
CRISPLD1, AC090983.1, ZNF674-AS1, DIS3L-AS1, ERP44, ENSG00000249069, COL4A2, PITX3, TRAF7, STXBP1, ENSG00000273269, PPP2R2D, DSC2, KCNK4-CATSPERZ, ZNF468, ZMYND15, STRN3, DEPDC1B, UCK2, PINK1, HBE1, SUPT7L, LIFR-AS1, ARF6, CSGALNACT2-DT,
Z97200.1, ENSG00000256650, GAS2L1, AMZ2P1, PCDH7, HECTD3, TMEM191C, LINC03107, PRCC, ENSG00000224786, EEF1E1, ARRDC3-AS1, PLGRKT, ZFAND3, LINC01978, LCT-AS1, ENSG00000230192, AL365295.1, PGPEP1, WNT5B, SPESP1, FRMPD2, RNU6-559P, PRKN, TBCCD1,
MIMS1, MIR4435-2HG, GABRB1, GOLGA7B, ZNF540, MINAR1, SRSF5, RRN3P1, LINS1, RNASE11, EFR3A, UNC93B1, B3GAT1, MGST3, NAAA, CCR10, ENSG00000226864, SLC12A2-DT, SAMD15, PRKD3-DT, LOC105376060, PBRM1, SUGT1P4-STRA6LP-CCDC180, ALG12, AL109811.4,
AKT1, ENSG00000256717, ENSG00000215158, SLC15A4, LINC02950, TTC9-DT, TCEANC, C4orf33, ATP1B3, PCNT, COMMD6, SRP14-DT, COPZ1, NET1, ZNF500, B3GNT5, GMCL1, ANKRD33BP1, LYSMD1, AC010280.1, AC084809.1, DENND3-AS1, IFT74-AS1, PLEKHG3, ENSG00000248503,
NAPG, AC002094.4, IL23R, AC018690.1, USP46-DT, COQ8A, DCP2, ENSG00000270234, AL080251.1, ENSG00000238150, ARHGAP9, AP002433.1, JTB-DT, TRIM27, GALNT18, RNF26, RAVER2, ADCYAP1, FBXO39, NDUFAF3, RNU4-2, ACCS, ZNF587, AL592494.2, RLF,
ZBTB6, RNU6-550P, ENSG00000237525, ENSG00000264148, CCNL2, SUPT4H1, AC074344.2, PARP9, PRELID2, RPS3A, AP002892.2, CFAP45, NPY2R, NAA50, ENSG00000205464, MAPRE2, PIK3IP1, SLC12A9, AC118754.2, IZUMO1, KCNIP4, SLC22A11, EOLA1-DT, FBF1, TMEM116,
SNIP1, OR51F4P, ZNF180, RMP24P1, SOX21-AS1, PMPCA, ENSG00000267594, SLC24A1, MYO18B, ENSG00000229388, COX7B, PEX11A, PKIB, NUDCD2, SNORA70G, ZNF221, ENSG00000213569, AC010761.6, NDUFA5P3, DOCK6, AC244035.2, TMEM59L, NIPAL1, ENSG00000251001, ENSG00000272662,
AC010487.3, GOLGB1, MRPL38, CABYR, ENSG00000245330, LOC105375341, LAP3, CERCAM, DMTN, MSX2, ENSG00000251003, TMEM95, MTMR4, NUDT18, IGLV1-41, NDUFS1, SNRPB, SERPING1, CEMIP, ARSJ, AL161729.2, ENSG00000224614, IER5L, POLM, SYCE1L,
DNAH2, ENSG00000228274, CAT, NBPF19, ACACA, TTC9, TMPRSS13, PLXDC1, LOC124900562, ENSG00000283108, ARID5A, GNE, PGF, PREX1, ENSG00000231697, MRTFA, AP000477.1, SERINC2, AL355482.1, THAP9-AS1, SKIDA1, ENSG00000244283, C18orf54, STEAP2-AS1, ANKRD28,
SUMF2, FLT3, ZRSR2, IGLV6-57, AC067747.1, ATP2A3, ENSG00000248275, GFOD1, ABHD1, HARS2, GTPBP6, ENSG00000226912, PUS7L, ARHGEF4, SEC61A1, FERRY3, PI4KA, LRRC75A, MIR1284, PCLO, ITGA3, BNIP2, LCA5L, DGKZ, ENSG00000274915,
HOXA7, PALM2, AC053503.5, PRSS21, MRPL1, ANAPC1, ENSG00000278901, FMC1, UBE2T, FGF17, MAGED2, AC099343.2, AC009269.3, SNHG28, KIF11, ATP7A, LOC101928796, HSP90AB1, ENSG00000279613, ENSG00000254455, ENSG00000188459, EDARADD, NAGK, LOC105376805, RN7SKP112,
RNU6-270P, RPS24P12, ENSG00000257622, ENSG00000234685, PTPN21, CUL1, USP11, DENND3, LINC01960, LINC01398, MTARC1, RNF213-AS1, MACROD2, SENP6, COX5B, GULP1, MIR5087, ATF1, TAF1D, GNAI3, AQP8, ENSG00000258457, THUMPD2, CABLES1, FAM53B,
NCBP2AS2, PRR11, ENSG00000254842, ENSG00000244676, FAM3C, BICDL2, NENF, RN7SL100P, DNMT3B, RYR1, AL022315.1, FAHD1, KBTBD3, RDH10-AS1, TSNAX, IRF7, PIGW, CCNG1, SCAF11, LOC124904242, SLC4A11, ZNF768, ZFPL1, CDC42EP4, CTNNB1,
TLCD3B, PLAAT1, ZNF211, VPS33B, UAP1, GNG5B, AC022146.2, CRYGEP, ADIPOR1, TSNAX-DT, ZNF567, LINC00869, ONECUT1, SCN3A, SLC2A3, ARMC9, ABCA15P, RAB36, ZNF8-ERVK3-1, KLF5, PAFAH1B1, TP53I3, RPS4XP20, RIMKLB, ARHGAP5,
PPP1R3F, ENY2, HSDL2, CD302, TBC1D9, ENSG00000236445, ESRRA, EHD2, ACTR3C, CCDC91, ZNF347, MMAB, TAL1, AC005618.3, PGLS, RN7SKP241, AC134349.1, ENSG00000254332, HAAO, KLB, DDHD2, FAM219A, IQCJ-SCHIP1, NRF1, TRIM13,
CLEC16A, ENSG00000257129, AC034229.2, ENSG00000225398, GTF2E1, ARHGEF17-AS1, PEG10, AK3P3, PAX9, CS, MYD88, AASDHPPT, ENSG00000246877, HEMGN, DYRK4, ENSG00000271581, SBF2-AS1, LRSAM1, RPS2P36, CLK3, GPS2, ESD, LINC00665, RTEL1-TNFRSF6B, COG1,
NT5C, USP6NL-AS1, ADAT1, ENSG00000266904, AC005618.1, DCAF4, ZNF341-AS1, CELF6, FRAT1, ENSG00000234784, FANCG, COX6C, PSD2, PCNX3, POLR3GL, SLC25A36, DPF2, GON4L, LTV1, SLC35A1, ALG13, C9orf152, FAM153CP, DEDD, SMG9,
SAMD10, ENSG00000223509, BLNK, LEMD2, LINC02984, CRIM1, AKNA, ZNF233, ZNF669, SCML4, LOC124906209, AL135878.1, PARP11, ENSG00000258655, TOLLIP-DT, ENSG00000256861, DLEU2, NDFIP2-AS1, SLC8A2, LINC01068, LOC124900520, THOC3, TBKBP1, ENSG00000260735, LINC02093,
FUT6, PRKAR1A, ENSG00000251161, KIAA1549, RPS6KB2, COL5A1, ENSG00000260742, C8orf76, RNA5SP66, SNRPB2, IKZF3, RPS27, HIPK1-AS1, TMEM69, RFT1, AMPD2, ZFAND5, ZNF181, NOPCHAP1, WHAMMP4, SEPTIN7, TNS2-AS1, PPP1R13B, DZIP1, TMEM123-DT,
AC008875.1, ME2, SLC18A1, MAP3K7CL, DFFA, PSD, ENSG00000251535, MAPKAPK2, ENSG00000246596, OSCAR, HTD2, AC017100.1, SHOX2, UBA6, FZD8, TACO1, ZNF787, S100Z, SLC41A3-AS1, LAMTOR1, MIR212, ASB13, ENSG00000258595, GLRA3, ENSG00000271414,
ACY3, ENSG00000278077, NRXN1-DT, HUS1, Z98884.1, HROB, SLC22A9, ENSG00000235924, ENSG00000233885, CFAP210, ENSG00000246323, LOC100996437, CCDC134, PRDX1, POM121, RASGRP4, ENSG00000223039, ENSG00000224647, SCO2, AC015912.3, TEAD1, ENSG00000253394, TECR, ENSG00000255835, KLHL24,
NCBP3, LINC02863, BID, ENSG00000226933, CDKL3, SNPH, CHMP7, SATB2, ROCK1, DBP, RPS15AP18, GTF2A2, PARP15, TMX2, ARHGAP29, TP53TG1, LINC01484, PRKDC, UBL7, GGA3, AC005486.1, STKLD1, RBM8A, GLIPR1, ZFYVE1,
MLF2, ADGRF1, ZNF706, RN7SKP59, MAP2K5, MAP7, MIR3181, NDUFB1, AC005703.1, ENSG00000177738, FRMD4A, GPRC5B, CHD2, ENSG00000280032, GLUD2, ELAVL1, KIF14, HDHD5, LINC02868, ENSG00000270575, ENTPD8, NR2F6, ENSG00000253882, STAG1-DT, LINC02128,
FBXO15, ENSG00000283430, PITRM1-AS1, RXYLT1, ENSG00000272562, MCRIP1, ENSG00000181135, FERMT1, TOMM5, HOXC4, ORC1, FZD9, AC145285.3, CYCS, RBM20, ENSG00000235010, AC114488.3, SYNPO2, NDUFV3, CMPK1, SOD1, CC2D2B, REV3L, MRM2, SBDS,
FAM171A1, ARGLU1, AL359397.1, GREB1L, ZNF48, ENSG00000246250, ZNF808, AC069234.5, ENSG00000264488, KNOP1, VIM, TMEM115, MSH5-SAPCD1, LRP1, ENSG00000250535, PPP6R2, B3GLCT, AL450992.1, FAM135A, AC091271.1, CYTH1, PNMA1, SMARCD1, PNPO, CKLF-CMTM1,
PLEKHB1, MIR4500HG, SDK2, SAXO6, ZNF22-AS1, CFLAR, AL592182.1, AL512380.2, CIAO2A, AC005381.1, SLAIN2, SMIM7, MTCO3P12, TRAPPC9, RRP15, PABIR1, STIP1, TANC1, AC026471.1, SNX4, MCF2L, ENSG00000279048, LOC105376944, WSCD1, ALKAL1,
ANKRD16, MIR4665, UBTD2, MYDGF, MAST3, DARS1-AS1, CHM, TBC1D1, ENSG00000227543, LRP12, TST, TEKT2, RNF126, P2RY2, PPP1R42, C11orf24, SNHG25, AL049780.2, AC010737.1, STK32A, SRRD, CLDN3, EXOC7, MORC4, GORAB-AS1,
ENSG00000259241, AC093766.1, JMJD8, KIAA0040, MSH3, LINC02328, NPIPB2, PELP1, CCT5, ARHGAP6, ENSG00000259404, HSPA4, PHC2, MPHOSPH10P1, TMEM182, PPP1R14B-AS1, ADAM10, TMEM65, SIK3, VOPP1, CALML3, ENSG00000277553, LINC02772, ZNF592, TEX26,
HSD17B6, AL360270.3, SRRM4, FDPSP6, ENSG00000281311, LINC00563, ENSG00000269547, AP000894.3, ENSG00000229590, RNU2-5P, RNVU1-3, SLC2A13, TPGS1, AL109614.1, ENSG00000214439, RPS10P8, ENSG00000250629, RPL4P5, LRFN4, FAM218A, PHKA2, SCCPDH, AC126763.1, CAMTA2, UBA1,
SPECC1, GPR176-DT, ZNF433-AS1, FPGT-TNNI3K, ZNF544, ZNF682, MTND6P7, AC246785.3, AC090206.1, MIR7-3HG, LOC100422549, TRMO, CAV1, PCBP1, NVL, SLC39A3, UFM1, TRHDE, MTMR9LP, DNAAF5, SUGT1, EN1, EFL1, KDM5B, SNAP25,
LRP11-AS1, UPF1, RPS18, CORO2B, ATP5IF1, STPG2, OR10H4, GASK1A, HNRNPL, ENSG00000259275, STEAP3, AC005759.1, RPS15AP37, SLCO4A1, UVSSA, ENSG00000231294, ENSG00000267737, TEC, ENSG00000257545, TIGD3, VCPKMT, MSMP, BSG, FBXW11, AC009133.2,
C5AR2, RIPOR1, TIMM10, KAT6B, LANCL3, ENSG00000272772, ENSG00000263917, HLA-E, ANXA2, KHDRBS3, RASGEF1B, AC007879.1, RMC1, AC105137.2, PTRHD1, NAA38, GDPD5, ATP5PF, AC112495.1, CARD10, TAX1BP1, FAM217B, PFDN1, CLCN7, ENSG00000248587,
KCNH3, ENSG00000226664, PACRG-AS1, LOC105374524, ENSG00000255432, SUPT5H, AL049796.1, TRGV9, SECTM1, AC003101.2, RBM15-AS1, GTSE1, PHKG2, ENSG00000235189, ART1, ENSG00000234062, ZNF143-AS1, CCDC183-AS1, SMC1B, SLC75A1, LINC02791, ANXA4, DSTNP3, TSSK6, LINC03051,
YIF1B, VSTM2L, ANKRD26, EME1, AL136987.1, ENSG00000260475, EXTL3, RAPGEF3, LLPH, BLOC1S1, MIR375, AC142472.1, POGLUT3, SCG5, RNU6-726P, ENSG00000269646, ENSG00000260430, AL139384.2, ENSG00000235685, BCL7A, H2BC4, GOLIM4, MIR633, IL7, SIAH1
